Davis-Wells syndrome
Drosophila melanogaster, Alliance of Genome Resources disease annotations

A syndrome characterized by mild cognitive impairment, dysmorphism featuring oculoauricular abnormalities, and developmental defects involving genitourinary and digestive tracts that has material basis in homozygous or compound heterozygous mutation in the CACHD1 gene on chromosome 1p31.

Identifier: DOID:0070692
Parent terms: is a autosomal recessive disease; is a syndrome
Evidence codes: IEA electronic annotation

Associated genes (1):
- CG16868 (uncharacterized protein): implicated via orthology, IEA based on CACHD1 (Hsa)
